Organism: Homo sapiens
Source: Harmonizome dataset ENCODE Transcription Factor Binding Site Profiles (part 2 of 4)
Set type: transcription factor binding site profile
Association: gene-transcription factor binding site profile associations by binding of transcription factor near transcription start site of gene in cell line
Measurement: transcription factor DNA-binding by ChIP-seq

Genes, continued:
ERMARD, ERMP1, ERN1, ERO1A, ERO1B, ERP29, ERP44, ERV3-1, ERVK13-1, ESAM, ESCO1, ESCO2, ESD, ESF1, ESPL1, ESR2, ESRP2, ESRRA, ESS2, ESYT1, ESYT2, ETAA1, ETF1, ETFA, ETFB,
ETFDH, ETFRF1, ETHE1, ETNK1, ETV2, ETV3, ETV4, ETV5, ETV6, EVC, EWSR1, EXD1, EXD2, EXD3, EXO1, EXO5, EXOC1, EXOC2, EXOC3, EXOC3-AS1, EXOC4, EXOC5, EXOC7, EXOC8, EXOG,
EXOSC1, EXOSC10, EXOSC2, EXOSC3, EXOSC4, EXOSC5, EXOSC6, EXOSC7, EXOSC8, EXOSC9, EXPH5, EXT1, EXT2, EXTL2, EXTL3, EYA3, EZH1, EZH2, EZR, F11R, FAABTP, FAAP100, FAAP24, FABP5, FABP5P3,
FADD, FADS1, FADS2, FADS3, FAF1, FAF2, FAH, FAHD1, FAHD2A, FAIM, FAM110A, FAM111A, FAM111B, FAM114A2, FAM117A, FAM117B, FAM120A, FAM120AOS, FAM120B, FAM120C, FAM131A, FAM133B, FAM135A, FAM13B, FAM149B1,
FAM151B, FAM156A, FAM161A, FAM161B, FAM162A, FAM167A, FAM167B, FAM168A, FAM168B, FAM171B, FAM174A, FAM174C, FAM177A1, FAM185A, FAM199X, FAM204A, FAM20B, FAM216A, FAM218A, FAM219A, FAM219B, FAM220A, FAM221A, FAM221B, FAM222A,
FAM222B, FAM227B, FAM229B, FAM234A, FAM241A, FAM24A, FAM24B, FAM24B-CUZD1, FAM32A, FAM3A, FAM3C, FAM53A, FAM53B, FAM53C, FAM76A, FAM76B, FAM78A, FAM78B, FAM86C1P, FAM86C2P, FAM86DP, FAM86EP, FAM86FP, FAM86HP, FAM8A1,
FAM90A1, FAM91A1, FAN1, FANCA, FANCB, FANCC, FANCD2, FANCE, FANCF, FANCG, FANCI, FANCM, FANK1, FAR1, FARP2, FARS2, FARSA, FARSB, FAS, FAS-AS1, FASN, FASTK, FASTKD1, FASTKD2, FASTKD3,
FASTKD4, FASTKD5, FAU, FBF1, FBH1, FBL, FBN1, FBXL12, FBXL13, FBXL14, FBXL15, FBXL17, FBXL18, FBXL19, FBXL19-AS1, FBXL20, FBXL3, FBXL4, FBXL5, FBXL6, FBXL8, FBXL9P, FBXO10, FBXO11, FBXO15,
FBXO16, FBXO22, FBXO24, FBXO25, FBXO27, FBXO28, FBXO3, FBXO30, FBXO31, FBXO32, FBXO33, FBXO36, FBXO38, FBXO4, FBXO42, FBXO43, FBXO45, FBXO46, FBXO48, FBXO5, FBXO7, FBXO8, FBXO9, FBXW11, FBXW2,
FBXW4, FBXW5, FBXW7, FBXW8, FBXW9, FCF1, FCHO2, FCHSD2, FCMR, FCSK, FDFT1, FDPS, FDX1, FDX2, FDXACB1, FDXR, FECH, FEM1A, FEM1B, FEM1C, FEN1, FER, FERMT3, FERRY3, FEZ2,
FGD2, FGD6, FGF11, FGF14-IT1, FGF18, FGF2, FGF8, FGFBP3, FGFR1, FGFR1OP2, FGGY, FGL2, FH, FHAD1, FHIP1B, FHIP2A, FHIT, FHOD1, FHOD3, FIBP, FICD, FIG4, FIGNL1, FIP1L1, FIRRM,
FIS1, FITM2, FIZ1, FKBP10, FKBP11, FKBP14, FKBP15, FKBP1A, FKBP1A-SDCBP2, FKBP2, FKBP3, FKBP4, FKBP5, FKBP7, FKBP8, FKBPL, FKTN, FLAD1, FLCN, FLI1, FLII, FLJ13224, FLJ33534, FLJ36777, FLJ37035,
FLJ42351, FLJ44511, FLNB, FLOT2, FLT3LG, FLVCR1, FLVCR1-DT, FLVCR2, FLYWCH1, FLYWCH2, FMC1, FMNL1, FMNL2, FMNL3, FMO5, FMR1, FN3KRP, FNBP1, FNBP4, FNDC11, FNDC3A, FNDC3B, FNIP1, FNIP2, FNTA,
FNTB, FOS, FOSB, FOSL1, FOSL2, FOXA3, FOXD2, FOXH1, FOXJ1, FOXJ2, FOXJ3, FOXK1, FOXK2, FOXM1, FOXN2, FOXO1, FOXO3, FOXP4, FOXRED1, FOXRED2, FPGS, FPGT, FPGT-TNNI3K, FRA10AC1, FRAS1,
FRAT1, FRAT2, FRG1, FRG1BP, FRMD8, FRS2, FRS3, FRYL, FSAF1, FSCN1, FSD1L, FSIP1, FTH1, FTL, FTO, FTSJ1, FTSJ3, FTX, FUBP1, FUBP3, FUCA1, FUCA2, FUNDC2, FUS, FUT2BP,
FUT4, FUT8, FUZ, FXN, FXR1, FXR2, FXYD5, FYCO1, FYN, FYRD1, FYTTD1, FZD3, FZD5, FZD7, FZR1, G2E3, G3BP1, G3BP2, G6PC3, G6PD, GAA, GAB1, GAB2, GABARAP, GABARAPL2,
GABPA, GABPB1, GABPB1-IT1, GABPB2, GADD45A, GADD45B, GADD45GIP1, GAK, GALC, GALE, GALK1, GALK2, GALNS, GALNT10, GALNT11, GALNT18, GALNT2, GALNT4, GALNT6, GALNT7, GALT, GAN, GANAB, GANC, GAPDH,
GAPVD1, GAR1, GARRE1, GARS1, GART, GAS2L3, GAS5, GATAD1, GATAD2A, GATAD2B, GATB, GATC, GATD1, GATD3, GATM, GBA1, GBA1LP, GBA2, GBE1, GBF1, GCA, GCAT, GCC1, GCC2, GCDH,
GCFC2, GCH1, GCLC, GCLM, GCN1, GCSAM, GCSH, GDAP1, GDAP2, GDE1, GDF11, GDF9, GDI2, GDPGP1, GEM, GEMIN2, GEMIN4, GEMIN5, GEMIN6, GEMIN7, GEMIN8, GEMIN8P4, GEN1, GET1, GET3,
GET4, GFER, GFI1, GFM1, GFM2, GFOD1, GFOD2, GFOD3P, GFPT1, GFUS, GGA1, GGA2, GGA3, GGACT, GGCT, GGCX, GGH, GGNBP2, GGPS1, GGT7, GHDC, GHITM, GHRL, GID4, GID8,
GIGYF2, GIMAP6, GIN1, GINM1, GINS1, GINS2, GINS3, GINS4, GIPR, GIT1, GIT2, GK, GK5, GLA, GLB1, GLB1L, GLCCI1, GLCE, GLDC, GLE1, GLG1, GLI1, GLI4, GLIPR1L2, GLMN,
GLMP, GLO1, GLOD4, GLRA1, GLRX, GLRX2, GLRX3, GLRX5, GLS, GLT8D1, GLTPD2, GLUD1, GLUL, GLYCTK, GLYR1, GM2A, GMCL1, GMDS, GMEB1, GMEB2, GMFB, GMFG, GMIP, GMNN, GMPPA,
GMPPB, GMPR2, GMPS, GNA13, GNA15, GNAI2, GNAI3, GNAS-AS1, GNB1, GNB1L, GNB2, GNB4, GNG10, GNG12, GNG3, GNG4, GNG5, GNGT2, GNL2, GNL3, GNL3L, GNPAT, GNPDA2, GNPNAT1, GNPTG,
GNRHR2, GNS, GOLGA1, GOLGA2, GOLGA4, GOLGA5, GOLGA7, GOLGA8A, GOLGA8B, GOLGB1, GOLIM4, GOLM2, GOLPH3, GOLPH3L, GOLT1B, GON4L, GON7, GOPC, GORAB, GORASP1, GORASP2, GOSR1, GOSR2, GOT1, GOT2,
GPAA1, GPALPP1, GPAM, GPAT4, GPATCH1, GPATCH11, GPATCH2, GPATCH2L, GPATCH3, GPATCH4, GPATCH8, GPBP1, GPBP1L1, GPCPD1, GPD1L, GPD2, GPER1, GPHN, GPHRA, GPHRB, GPI, GPKOW, GPN1, GPN2, GPN3,
GPR107, GPR108, GPR132, GPR135, GPR137, GPR137B, GPR137C, GPR15, GPR150, GPR153, GPR157, GPR176, GPR180, GPR183, GPR19, GPR55, GPR65, GPRIN1, GPS1, GPS2, GPSM2, GPX1, GPX4, GRB2, GRHPR,
GRIN2A, GRINA, GRK2, GRK3, GRK4, GRK5, GRK6, GRN, GRPEL1, GRPEL2, GRSF1, GRWD1, GSAP, GSDMD, GSDME, GSE1, GSK3A, GSK3B, GSN, GSPT1, GSR, GSS, GSTCD, GSTK1, GSTM4,
GSTO1, GSTO2, GSTP1, GSTZ1, GTF2A1, GTF2A2, GTF2B, GTF2E1, GTF2E2, GTF2F1, GTF2F2, GTF2H1, GTF2H3, GTF2H5, GTF2I, GTF3A, GTF3C1, GTF3C2, GTF3C3, GTF3C4, GTF3C5, GTF3C6, GTPBP1, GTPBP10, GTPBP2,
GTPBP3, GTPBP4, GTSE1, GTSE1-DT, GUCD1, GUCY1A1, GUF1, GUK1, GUSB, GUSBP11, GUSBP5, GXYLT1, GYG1, GYPC, GYS1, GZF1, H1-10, H1-10-AS1, H1-2, H1-3, H1-4, H1-5, H2AC11, H2AC12, H2AC13,
H2AC14, H2AC15, H2AC16, H2AC17, H2AC20, H2AC21, H2AC25, H2AC4, H2AC6, H2AC7, H2AC8, H2AJ, H2AX, H2AZ1, H2AZ2, H2BC10, H2BC11, H2BC12, H2BC13, H2BC14, H2BC15, H2BC17, H2BC18, H2BC21, H2BC26,
H2BC3, H2BC4, H2BC5, H2BC7, H2BC8, H2BC9, H3-3A, H3-3B, H3C1, H3C10, H3C12, H3C13, H3C2, H3C3, H3C4, H3C7, H3C8, H3P6, H4C1, H4C11, H4C16, H4C2, H4C3, H4C4, H4C5,
H4C6, H4C8, H4C9, H6PD, HAAO, HABP4, HACD2, HACD3, HACL1, HACL2, HADH, HADHA, HADHB, HAGH, HAGHL, HAPSTR1, HARBI1, HARS1, HARS2, HASPIN, HAT1, HAUS2, HAUS3, HAUS4, HAUS5,
HAUS6, HAUS7, HAUS8, HAX1, HBEGF, HBP1, HBS1L, HCCS, HCFC1, HCFC1R1, HCFC2, HCG11, HCG18, HCG25, HCK, HCLS1, HCN3, HCRT, HCST, HDAC1, HDAC10, HDAC2, HDAC3, HDAC4, HDAC5,
HDAC6, HDAC7, HDAC8, HDDC2, HDDC3, HDGF, HDGFL2, HDHD2, HDHD3, HDHD5-AS1, HDIP1, HDLBP, HEATR1, HEATR3, HEATR5A, HEATR5B, HEATR6, HEBP2, HECA, HECTD1, HECTD3, HECTD4, HEG1, HELB, HELLS,
HELQ, HELZ, HELZ2, HEMK1, HEMK2, HERC1, HERC3, HERC4, HERC5, HERC6, HERPUD1, HERPUD2, HES1, HES3, HES4, HES6, HEXA, HEXA-AS1, HEXB, HEXD, HEXIM1, HEXIM2, HEY1, HEY2, HFE,
HGS, HGSNAT, HHAT, HIBADH, HIBCH, HIC1, HIF1A, HIF1A-AS2, HIF1AN, HIGD1A, HIGD2A, HIGD2B, HIKESHI, HILPDA, HINFP, HINT1, HINT2, HINT3, HIP1, HIPK1, HIPK2, HIPK3, HIRA, HIRIP3, HIVEP1,
HIVEP2, HIVEP3, HJURP, HK2, HLA-DQA1, HLA-DRB5, HLA-E, HLA-H, HLCS, HLTF, HM13, HMBOX1, HMBS, HMCES, HMG20A, HMG20B, HMGA1, HMGB1, HMGB2, HMGB3, HMGCL, HMGCR, HMGCS1, HMGN1, HMGN2,
HMGN3, HMGN4, HMGN5, HMGXB3, HMGXB4, HMMR, HMOX1, HMOX2, HMSD, HMX2, HNF1B, HNRNPA0, HNRNPA1, HNRNPA1L2, HNRNPA1P10, HNRNPA2B1, HNRNPA3, HNRNPAB, HNRNPC, HNRNPD, HNRNPDL, HNRNPF, HNRNPH1, HNRNPH2, HNRNPH3,
HNRNPK, HNRNPL, HNRNPLL, HNRNPM, HNRNPR, HNRNPU, HNRNPUL1, HNRNPUL2, HNRNPUL2-BSCL2, HOMER1, HOMEZ, HOOK2, HOOK3, HOTAIRM1, HOXA1, HOXB2, HP1BP3, HPCA, HPCAL1, HPD, HPDL, HPF1, HPS1, HPS3, HPS4,
HPS5, HPS6, HRAS, HROB, HS1BP3, HS2ST1, HS6ST1, HSBP1, HSCB, HSD11B1L, HSD17B10, HSD17B11, HSD17B12, HSD17B4, HSD17B7P2, HSDL1, HSDL2, HSF1, HSF2, HSF2BP, HSP90AA1, HSP90AB1, HSP90B1, HSPA13, HSPA14,
HSPA4, HSPA4L, HSPA5, HSPA8, HSPA9, HSPB1, HSPB6, HSPB9, HSPBAP1, HSPBP1, HSPD1, HSPE1, HSPE1-MOB4, HSPH1, HTATIP2, HTATSF1, HTR5A, HTRA2, HTT, HTT-AS, HUS1, HUWE1, HVCN1, HYAL2, HYAL3,
HYCC1, HYCC2, HYOU1, HYPK, IAH1, IARS1, IARS2, IBA57, IBTK, ICA1L, ICAM1, ICAM2, ICAM3, ICAM5, ICE1, ICE2, ICMT, ICOSLG, ID1, ID2, ID3, IDE, IDH1, IDH2, IDH3A,
IDH3B, IDH3G, IDI1, IDNK, IDS, IDUA, IER2, IER3, IER3IP1, IER5, IER5L, IFFO2, IFI16, IFI27L1, IFI27L2, IFI30, IFI35, IFI44, IFI44L, IFI6, IFIH1, IFIT2, IFIT5, IFITM1, IFITM2,
IFNAR1, IFNAR2, IFNGR1, IFNGR2, IFRD2, IFT122, IFT140, IFT172, IFT20, IFT22, IFT25, IFT38, IFT43, IFT46, IFT52, IFT54, IFT56, IFT57, IFT70A, IFT70B, IFT74, IFT80, IFT81, IFT88, IGBP1,
IGDCC4, IGF1, IGF1R, IGF2BP3, IGF2R, IGFBP4, IGFBP6, IGFLR1, IGHMBP2, IK, IKBIP, IKBKB, IKBKE, IKZF1, IKZF2, IKZF3, IKZF5, IL10RA, IL10RB, IL11RA, IL15, IL15RA, IL17RA, IL17RB, IL21R,
IL27RA, IL2RB, IL2RG, IL3RA, IL4, IL4I1, IL4R, IL6R, IL6ST, IL7, ILF3, ILK, ILKAP, ILRUN, IMMP1L, IMMP2L, IMMT, IMP3, IMP4, IMPA1, IMPDH1, IMPDH2, INAFM1, INCA1, INCENP,
ING1, ING2, ING3, ING4, ING5, INGX, INHBE, INIP, INKA1, INKA2, INO80, INO80B, INO80B-WBP1, INO80C, INO80D, INO80E, INPP1, INPP4A, INPP5A, INPP5B, INPP5D, INPP5E, INPP5F, INPP5K, INPPL1,
INSIG1, INSIG2, INSM2, INSR, INTS1, INTS10, INTS11, INTS12, INTS13, INTS14, INTS15, INTS2, INTS3, INTS4, INTS5, INTS6, INTS6L, INTS7, INTS8, INTS9, INTU, INVS, IP6K1, IP6K2, IPMK,
IPO11, IPO13, IPO4, IPO7, IPO8, IPO9, IPPK, IQCB1, IQCC, IQCE, IQCH, IQCK, IQGAP1, IQGAP2, IQGAP3, IQSEC1, IQUB, IRAG1-AS1, IRAG2, IRAK1, IRAK1BP1, IRAK2, IRAK3, IRAK4, IREB2,
IRF1, IRF2, IRF2BP1, IRF2BP2, IRF2BPL, IRF3, IRF4, IRF5, IRF7, IRF8, IRF9, IRGQ, ISCA1, ISCA2, ISCU, ISG15, ISG20, ISG20L2, ISOC1, ISOC2, IST1, ISY1, ISY1-RAB43, ITCH, ITFG1,
ITFG2, ITGA3, ITGA4, ITGAL, ITGAV, ITGAX, ITGB1, ITGB1BP1, ITGB2, ITGB3BP, ITGB8, ITM2A, ITPA, ITPK1, ITPKA, ITPKB, ITPKC, ITPR1, ITPR2, ITPR3, ITPRID2, ITPRIPL1, ITPRIPL2, ITSN1, ITSN2,
IVD, IVNS1ABP, IWS1, IZUMO4, JADE1, JADE2, JAG1, JAGN1, JAK1, JAK2, JAK3, JAKMIP1, JAM2, JARID2, JHY, JKAMP, JMJD1C, JMJD4, JMJD6, JMJD7, JMJD7-PLA2G4B, JMJD8, JMY, JOSD1, JOSD2,
JPT1, JPT2, JPX, JRK, JRKL, JTB, JUN, JUNB, JUND, JUP, KANK2, KANSL1L, KANSL2, KANSL3, KARS1, KAT2A, KAT2B, KAT5, KAT6A, KAT6B, KAT7, KAT8, KATNA1, KATNAL1, KATNB1,
KATNBL1, KATNIP, KAZALD1, KBTBD2, KBTBD3, KBTBD4, KBTBD6, KBTBD7, KBTBD8, KCMF1, KCNAB2, KCNC3, KCND2, KCNH4, KCNIP2, KCNJ2, KCNK1, KCNK5, KCNMA1, KCNMB4, KCNN1, KCNN2, KCNN4, KCNQ1OT1, KCNQ5,
KCTD10, KCTD11, KCTD13, KCTD16, KCTD18, KCTD2, KCTD20, KCTD21, KCTD3, KCTD5, KCTD7, KCTD9, KDELR1, KDELR2, KDM1A, KDM1B, KDM2A, KDM2B, KDM3A, KDM3B, KDM4A, KDM4B, KDM4C, KDM4D, KDM5A,
KDM5B, KDM5C, KDM6A, KDM7A, KDM8, KDSR, KEAP1, KGD4, KHDC1, KHDC4, KHDRBS1, KHK, KHNYN, KHSRP, KIAA0232, KIAA0319, KIAA0319L, KIAA0513, KIAA0586, KIAA0753, KIAA0825, KIAA0930, KIAA1143, KIAA1191, KIAA1328,
KIAA1586, KIAA1614, KIAA1958, KIAA2013, KICS2, KIDINS220, KIF11, KIF13B, KIF14, KIF15, KIF16B, KIF18A, KIF18B, KIF1B, KIF1C, KIF20A, KIF20B, KIF21A, KIF22, KIF23, KIF24, KIF27, KIF2A, KIF2C, KIF3A,
KIF3B, KIF4A, KIF5B, KIF6, KIF9, KIFAP3, KIFBP, KIFC2, KIN, KISS1R, KIZ, KLC1, KLC2, KLC4, KLF10, KLF12, KLF13, KLF16, KLF2, KLF6, KLF7, KLF9, KLHDC1, KLHDC10, KLHDC2,
KLHDC3, KLHDC4, KLHDC9, KLHL11, KLHL12, KLHL17, KLHL18, KLHL2, KLHL20, KLHL21, KLHL22, KLHL23, KLHL24, KLHL26, KLHL27, KLHL28, KLHL29, KLHL32, KLHL36, KLHL5, KLHL6, KLHL7, KLHL8, KLLN, KMT2A,
KMT2C, KMT2D, KMT2E, KMT5A, KMT5B, KMT5C, KNL1, KNOP1, KNSTRN, KNTC1, KPNA1, KPNA2, KPNA3, KPNA4, KPNA5, KPNA6, KPNB1, KPTN, KRABD4, KRABD5, KRAS, KRCC1, KREMEN1, KRI1, KRIT1,
KRR1, KRTCAP2, KSR1, KTI12, KTN1, KTN1-AS1, KXD1, KYAT1, KYAT3, L1CAM, L2HGDH, L3HYPDH, L3MBTL2, L3MBTL3, L3MBTL4, LACTB, LACTB2, LAGE3, LAMC1, LAMP1, LAMP2, LAMP3, LAMTOR1, LAMTOR2, LAMTOR3,
LAMTOR4, LAMTOR5, LANCL2, LAP3, LAPTM4A, LAPTM5, LARGE1, LARP1B, LARP4, LARP7, LARS1, LARS2, LAS1L, LASP1, LATS1, LATS2, LBH, LBR, LBX2, LCA5, LCA5L, LCK, LCLAT1, LCMT1, LCMT2,
LCOR, LCORL, LCP1, LCP2, LDAF1, LDAH, LDB1, LDHA, LDHB, LDLR, LEF1, LEKR1, LEMD2, LEMD3, LENG1, LENG8, LENG9, LEO1, LEPR, LEPROT, LETM1, LETM2, LETMD1, LGALS1, LGALS17A,
LGALS8-AS1, LGALS9, LGALSL, LGMN, LGR6, LHFPL2, LHFPL6, LHPP, LIAS, LIAT1, LIG1, LIG3, LIG4, LILRB1, LIMA1, LIMD1, LIMD2, LIMK1, LIMK2, LIMS1, LIN37, LIN52, LIN54, LIN7B, LIN7C,
LIN9, LINC00115, LINC00235, LINC00265, LINC00273, LINC00309, LINC00324, LINC00339, LINC00426, LINC00467, LINC00471, LINC00494, LINC00526, LINC00652, LINC01011, LINC01465, LINC01547, LINC01816, LINC02909, LINC03033, LINC03040, LINS1, LIPT1, LIPT2, LITAF,
LLPH, LMAN1, LMAN2, LMAN2L, LMBR1, LMBR1L, LMBRD1, LMBRD2, LMCD1, LMF2, LMLN, LMNB1, LMNB2, LMNTD2, LMO4, LMTK2, LNP1, LNPEP, LNPK, LNX2, LOC100128164, LOC100128398, LOC100129361, LOC100129518, LOC100129917,
LOC100129931, LOC100130093, LOC100130451, LOC100130691, LOC100130950, LOC100130987, LOC100131347, LOC100131564, LOC100131655, LOC100132111, LOC100132352, LOC100132356, LOC100132891, LOC100133091, LOC100133315, LOC100134368, LOC100268168, LOC100270804, LOC100272217, LOC100287015, LOC100287042, LOC100287944, LOC100288069, LOC100288181, LOC100288842,
LOC100288846, LOC100289230, LOC100289361, LOC100289495, LOC100289511, LOC100289561, LOC100294362, LOC100379224, LOC100499489, LOC100505549, LOC100505622, LOC100505666, LOC100505715, LOC100506023, LOC100506083, LOC100506207, LOC100506469, LOC100506713, LOC100506746, LOC100506801, LOC100506804, LOC100506844, LOC100507053, LOC100507217, LOC100507250,
LOC100507346, LOC100507373, LOC100507462, LOC100507501, LOC100507557, LOC100507564, LOC100507577, LOC100507634, LOC100630918, LOC100630923, LOC113230, LOC143666, LOC145783, LOC148413, LOC150776, LOC153684, LOC155060, LOC256880, LOC257396, LOC283335, LOC283710, LOC283922, LOC284023, LOC284080, LOC284648,
LOC284865, LOC285074, LOC285484, LOC286059, LOC286190, LOC339807, LOC339874, LOC344967, LOC374443, LOC389247, LOC389765, LOC391322, LOC399815, LOC401052, LOC401463, LOC440600, LOC440700, LOC441242, LOC554206, LOC63930, LOC642846, LOC642852, LOC643339, LOC644656, LOC644961,
LOC645513, LOC646626, LOC648987, LOC652276, LOC728024, LOC728175, LOC728613, LOC728739, LOC728743, LOC728752, LOC730101, LOC730668, LOC81691, LOC93622, LOH12CR2, LONP1, LONP2, LONRF1, LPAR1, LPAR5, LPCAT3, LPCAT4, LPGAT1, LPIN1, LPIN2,
LPXN, LRBA, LRCH1, LRCH3, LRCH4, LRGUK, LRIF1, LRIG2, LRP10, LRP12, LRP6, LRP8, LRPAP1, LRPPRC, LRR1, LRRC1, LRRC14, LRRC23, LRRC25, LRRC27, LRRC28, LRRC32, LRRC34, LRRC37A3, LRRC40,
LRRC41, LRRC42, LRRC45, LRRC46, LRRC47, LRRC49, LRRC56, LRRC57, LRRC58, LRRC59, LRRC61, LRRC73, LRRC8A, LRRC8B, LRRC8C, LRRC8C-DT, LRRC8D, LRRCC1, LRRFIP2, LRRIQ1, LRRIQ3, LRRK1, LRRK2, LRSAM1, LRTOMT,
LRWD1, LSG1, LSM1, LSM10, LSM11, LSM14A, LSM14B, LSM3, LSM4, LSM5, LSM6, LSM7, LSP1, LSR, LSS, LTA4H, LTAP1, LTB4R, LTB4R2, LTK, LTN1, LTO1, LTV1, LUC7L, LUC7L2,
LUC7L3, LUZP1, LUZP6, LY6E, LY6E-DT, LY75, LY75-CD302, LY9, LYAR, LYL1, LYN, LYPD3, LYPLA1, LYPLA2, LYPLAL1, LYRM1, LYRM2, LYRM4, LYRM7, LYSET, LYSMD1, LYSMD3, LYST, LZIC, LZTFL1,
LZTR1, LZTS2, M6PR, MAB21L3, MACC1, MACIR, MACO1, MACROD1, MACROH2A1, MAD1L1, MAD2L1, MAD2L1BP, MADD, MAEA, MAF1, MAFA, MAFB, MAFF, MAFG, MAFG-AS1, MAFK, MAGED1, MAGEF1, MAGEH1, MAGIX,
MAGOH, MAGOHB, MAGT1, MAIP1, MAK, MAK16, MALAT1, MALSU1, MALT1, MAML1, MAML2, MAMSTR, MAN1A1, MAN1A2, MAN1B1, MAN2A1, MAN2A2, MAN2B1, MAN2B2, MAN2C1, MANBA, MANBAL, MANEA, MANEAL, MANF,
MAP10, MAP1LC3B, MAP1S, MAP2K1, MAP2K2, MAP2K3, MAP2K4, MAP2K5, MAP2K7, MAP3K1, MAP3K10, MAP3K11, MAP3K12, MAP3K14, MAP3K20, MAP3K3, MAP3K5, MAP3K7, MAP3K8, MAP3K9, MAP4, MAP4K1, MAP4K2, MAP4K4, MAP4K5,
MAP7D1, MAP9, MAPDA, MAPK1, MAPK11, MAPK13, MAPK14, MAPK1IP1L, MAPK6, MAPK7, MAPK8IP1, MAPK8IP3, MAPK9, MAPKAP1, MAPKAPK2, MAPKAPK3, MAPKAPK5, MAPKAPK5-AS1, MAPKBP1, MAPRE1, MAPRE2, MAPRE3, MARCHF2, MARCHF3, MARCHF5,
MARCHF6, MARCHF7, MARCHF8, MARCHF9, MARCKS, MARCKSL1, MARF1, MARK2, MARK3, MARK4, MARS1, MARS2, MAST3, MASTL, MAT2A, MATCAP1, MATCAP2, MATR3, MAU2, MAVS, MAX, MAZ, MB21D2, MBD1, MBD2,
MBD3, MBD4, MBD5, MBD6, MBIP, MBLAC1, MBLAC2, MBNL1, MBNL2, MBOAT7, MBP, MBTD1, MBTPS1, MBTPS2, MC1R, MCAT, MCCC1, MCCC2, MCEE, MCF2L2, MCFD2, MCL1, MCM10, MCM2, MCM3,
MCM3AP, MCM3AP-AS1, MCM4, MCM5, MCM6, MCM7, MCM8, MCMBP, MCOLN1, MCOLN2, MCPH1, MCRIP1, MCRIP2, MCRS1, MCTS1, MCTS2, MCU, MCUB, MCUR1, MDC1, MDFIC, MDH1, MDH1B, MDH2, MDK,
MDM2, MDM4, MDN1, MDP1, ME2, MEA1, MEAF6, MEAK7, MECP2, MECR, MED1, MED10, MED11, MED13, MED13L, MED14, MED15, MED16, MED17, MED18, MED19, MED20, MED21, MED22, MED23,
MED24, MED25, MED26, MED27, MED28, MED29, MED30, MED31, MED4, MED7, MED8, MED9, MEF2A, MEF2D, MEGF8, MEGF9, MEIG1, MEIS2, MELK, MELTF, MELTF-AS1, MEMO1, MEN1, MEPCE, MERTK,
MESD, METAP1, METAP1D, METAP2, METTL1, METTL13, METTL14, METTL15, METTL16, METTL17, METTL18, METTL21A, METTL22, METTL23, METTL25, METTL25B, METTL26, METTL2A, METTL2B, METTL3, METTL4, METTL5, METTL6, METTL8, METTL9,
MEX3A, MEX3B, MEX3C, MFAP1, MFAP3, MFN1, MFN2, MFNG, MFSD1, MFSD11, MFSD12, MFSD2A, MFSD6, MFSD8, MGA, MGAT2, MGAT4A, MGC16275, MGC72080, MGLL, MGME1, MGRN1, MGST3, MIA2, MIA3,
MIB1, MIB2, MICAL1, MICALL1, MICALL2, MICOS10, MICOS10-NBL1, MICOS13, MICU1, MICU2, MID1IP1, MIDEAS, MIDN, MIEF1, MIEF2, MIEN1, MIER1, MIER2, MIF, MIF4GD, MIGA1, MIGA2, MIIP, MIMS1, MINDY1,
MINDY2, MINDY3, MINDY4, MINK1, MINPP1, MIOS, MIPEP, MIR1181, MIR1204, MIR1253, MIR1260B, MIR1281, MIR1282, MIR1292, MIR130B, MIR132, MIR141, MIR142, MIR148A, MIR153-1, MIR1538, MIR1539, MIR155HG, MIR17, MIR17HG,
MIR181A2HG, MIR18A, MIR1908, MIR191, MIR1915, MIR1915HG, MIR193B, MIR19A, MIR19B1, MIR200C, MIR20A, MIR210, MIR210HG, MIR2110, MIR212, MIR22HG, MIR2861, MIR301B, MIR3142, MIR3143, MIR3153, MIR3155A, MIR3155B, MIR3175, MIR3178,
MIR3188, MIR3190, MIR3191, MIR3193, MIR3199-1, MIR3199-2, MIR320A, MIR339, MIR345, MIR3609, MIR3610, MIR3613, MIR3615, MIR3648-1, MIR3651, MIR3652, MIR3655, MIR3656, MIR365A, MIR3661, MIR3665, MIR3678, MIR3684, MIR3687-1, MIR378D2,
MIR3912, MIR3913-1, MIR3913-2, MIR3917, MIR3928, MIR3939, MIR3960, MIR425, MIR4258, MIR4285, MIR4322, MIR4323, MIR4426, MIR4434, MIR4442, MIR4449, MIR4453, MIR4453HG, MIR4462, MIR4466, MIR4469, MIR4470, MIR4479, MIR4482, MIR449C,
MIR4505, MIR4513, MIR4515, MIR4519, MIR4521, MIR4522, MIR4523, MIR4526, MIR4530, MIR4536-1, MIR4651, MIR4664, MIR4665, MIR4674, MIR4678, MIR4687, MIR4707, MIR4727, MIR4734, MIR4738, MIR4741, MIR4750, MIR4754, MIR4757, MIR4767,
MIR4781, MIR4784, MIR4785, MIR484, MIR504, MIR564, MIR589, MIR611, MIR632, MIR636, MIR638, MIR639, MIR658, MIR659, MIR663A, MIR7-3, MIR7-3HG, MIR718, MIR760, MIR762, MIR766, MIR92B, MIR933, MIRLET7I, MIS12,
MIS18A, MIS18BP1, MITD1, MIX23, MKI67, MKKS, MKLN1, MKNK1, MKNK2, MKRN1, MKRN2, MKS1, MLEC, MLF2, MLH1, MLH3, MLKL, MLLT1, MLLT10, MLLT11, MLLT3, MLLT6, MLST8, MLX, MLXIP,
MLYCD, MMAA, MMAB, MMACHC, MMADHC, MMD, MMGT1, MMP23B, MMS19, MMS22L, MMUT, MNAT1, MND1, MNMIP1, MNS1, MNT, MNX1, MOAP1, MOB1A, MOB1B, MOB2, MOB3A, MOB3B, MOB3C, MOB4,
MOCS2, MOCS3, MOGS, MOK, MON1A, MON1B, MON2, MORC2, MORC3, MORF4L1, MORF4L2, MORN1, MORN2, MORN4, MORN5, MOSMO, MOSPD2, MOSPD3, MPC1, MPC2, MPDU1, MPG, MPHOSPH10, MPHOSPH6, MPHOSPH8,
MPI, MPLKIP, MPND, MPPE1, MPRIP, MPST, MPV17, MPV17L2, MPZL1, MPZL3, MRE11, MREG, MRFAP1, MRFAP1L1, MRGBP, MRM1, MRM2, MRM3, MRNIP, MROH8, MRPL1, MRPL10, MRPL11, MRPL12, MRPL13,
MRPL14, MRPL15, MRPL16, MRPL17, MRPL18, MRPL19, MRPL2, MRPL20, MRPL21, MRPL22, MRPL23, MRPL24, MRPL27, MRPL3, MRPL30, MRPL32, MRPL33, MRPL34, MRPL35, MRPL36, MRPL37, MRPL38, MRPL39, MRPL4, MRPL40,
MRPL41, MRPL42, MRPL43, MRPL44, MRPL45, MRPL45P2, MRPL46, MRPL47, MRPL48, MRPL49, MRPL50, MRPL51, MRPL52, MRPL53, MRPL54, MRPL55, MRPL57, MRPL58, MRPL9, MRPS10, MRPS11, MRPS12, MRPS14, MRPS15, MRPS16

Gene set: SIN3A_GM12878_hg19_1
